# spermatogenic failure 61

Organism: Caenorhabditis elegans
Source: Alliance of Genome Resources disease annotations
Evidence codes: IEA electronic annotation

A spermatogenic failure that is characterized by male infertility due to nonobstructive azoospermia with complete meiotic arrest at the primary spermatocyte stage that has material basis in homozygous or compound heterozygous mutation in the STAG3 gene on chromosome 7q22.1.

Associated genes (1):
- scc-3 (Cohesin subunit scc-3): implicated via orthology, IEA based on STAG3 (Hsa)

Identifier: DOID:0112350
Synonyms: SPGF61
Parent terms: is a autosomal recessive disease; is a spermatogenic failure; is a azoospermia
